Organism: Homo sapiens
Source: Enrichr library Rare Diseases AutoRIF ARCHS4 Predictions
Set type: genes associated with a disease
Resource: https://amp.pharm.mssm.edu/geneshot/

Genes (200):
IRF1, FGR, RNF149, CORO1A, SLC15A3, TNFRSF1B, STAT6, HLA-C, DOCK2, PPP1R18, ZDHHC18, TRAF1, ARHGEF1, TLR2, RIN3, ADAM8, CYTH1, ARHGAP27, CD53, RASGRP2, SIGLEC14, CYTH4, NCKAP1L, CD37, ARHGAP9,
SBNO2, RPS6KA1, HK3, PIK3CD, MYO9B, IL10RA, LCP2, ICAM3, PRMT2IP, CD4, RNF19B, LILRA6, TFEB, ABCA7, CLEC4E, ARAP1, NRROS, MOB3A, HLA-A, VASP, SHKBP1, SASH3, CSF2RB, MGAT1, PSD4,
SECTM1, TYMP, RAC2, AQP9, OSCAR, LILRB2, NINJ1, CSK, LYN, CTSS, RGS14, WAS, LILRA5, SIGLEC9, STK40, GRK2, SIPA1, PRKCD, MYO1F, DPEP2, CDC42SE1, LRRC25, THEMIS2, IL17RA, DOK3,
CD300LB, FPR2, ARHGAP45, NLRC5, MAN2B1, GPSM3, ITGAX, BCL3, TNFRSF14, NADK, LGALS9, LILRB1, NFKB2, FGD3, ELL, KLF13, ATP2A3, AKNA, STAT5A, PILRA, APOBR, TCIRG1, NCF1C, SPI1, RASSF5,
EVI2B, ADCY7, NBEAL2, ARHGAP25, UNC13D, MYD88, PLEKHO2, IRF9, IL4R, HLA-B, LCP1, MX2, SIRPB2, CORO7, PARVG, SMAP2, ALOX5, ADA2, HLA-E, ATG16L2, LSP1, AOAH, STX11, ADGRE5, CD48,
CEACAM3, PPM1M, IRF5, RHOG, FPR1, TGFB1, FERMT3, CYBA, RELT, PTK2B, SH3BP1, TBXAS1, RELB, ARHGAP30, SELPLG, GNAI2, APBB1IP, OGFR, C5AR1, LILRB3, ABTB1, EFHD2, CCDC88B, NOD2, SYK,
VSIR, STXBP2, ARHGAP4, VAV1, IL6R, UNC93B1, EHBP1L1, FMNL1, TYK2, PTAFR, PIK3R5, SLC43A2, HCK, GBP2, EHD1, PTPN6, NCF1, LAPTM5, AP5B1, PLCB2, SIGLEC5, MYO1G, LITAF, SIRPB1, LILRA1,
NFAM1, NCF4, TNIP1, WIPF1, TAP1, GRK6, TRIM25, TLR8, NCF1B, TNFAIP2, CCR1, RASGRP4, ARRB2, PIK3AP1, PARP10, HCLS1, MPEG1, PLBD1, ADGRE2, DOCK8, CFP, GMIP, NCF2, ELF4, LILRA2

Gene list: Erythema nodosum familial
